# archaeal or bacterial-type flagellum-dependent cell motility

Organism: Pseudomonas aeruginosa PAO1
Source: Gene Ontology annotations
Aspect: biological process
Evidence codes: IEA electronic annotation

Cell motility due to movement of bacterial- or archaeal-type flagella.

Genes annotated directly (3):
- flgH (flagellar basal body L-ring protein): involved in, IEA
- fliE (flagellar hook-basal body complex protein FliE): involved in, IEA
- flgI (flagellar basal body P-ring protein): involved in, IEA

Further genes annotated to more specific terms (50):
algR, ccmC, ccmF, cheZ, clpP1, dnaK, estA, flgB, flgC, flgE, flgF, flgG, flgJ, flgL, fliC, fliD, fliF, fliG, fliI, fliJ, fliM, fliN, fliP, lasB, lon,
motA, motB, motC, motD, PA0428, PA1095, PA1242, PA1441, PA1442, PA3350, PA4332, PA4857, PA5208, PA5233, pfpI, phoB, ppx, pscQ, pscR, purN, pvdQ, tonB, typA, waaL, xcpU

Identifier: GO:0097588
Parent terms: is a cilium or flagellum-dependent cell motility
Child terms with annotated genes: bacterial-type flagellum-dependent cell motility (53)
